# vegetative growth: increased (caesium chloride)

Organism: Saccharomyces cerevisiae S288C
Source: Saccharomyces Genome Database phenotype annotations

Genes whose perturbation gives this phenotype (1):
- TOK1 (Tok1p): null, classical genetics, SDAP agar (pH 4.1) supplemented with KCl (100 mM) PMID:12535075

Parent terms: is a vegetative growth: increased
